Organism: Mus musculus
Source: MSigDB 2026.2.Mm, GO biological process

Members (23):
- Arl6ip1 (ADP-ribosylation factor-like 6 interacting protein 1)
- Gm24105 (predicted gene, 24105)
- Gm24576 (predicted gene, 24576)
- Rn7s6 (7S RNA 6)
- Sec61a1 (SEC61 translocon subunit alpha 1)
- Sec61a2 (SEC61 translocon subunit alpha 2)
- Sec61b (SEC61 translocon subunit beta)
- Sec61g (SEC61 translocon subunit gamma)
- Sec63 (SEC63 homolog, protein translocation regulator)
- Srp14 (signal recognition particle 14)
- Srp19 (signal recognition particle 19)
- Srp54a (signal recognition particle 54A)
- Srp54c (signal recognition particle 54C)
- Srp68 (signal recognition particle 68)
- Srp72 (signal recognition particle 72)
- Srp9 (signal recognition particle 9)
- Srpra (signal recognition particle receptor alpha)
- Srprb (signal recognition particle receptor, B subunit)
- Ssr3 (signal sequence receptor, gamma)
- Tram1 (translocating chain-associating membrane protein 1)
- Tram1l1 (translocation associated membrane protein 1-like 1)
- Tram2 (translocating chain-associating membrane protein 2)
- Zfand2b (zinc finger, AN1 type domain 2B)

Gene set: GOBP_COTRANSLATIONAL_PROTEIN_TARGETING_TO_MEMBRANE
cotranslational protein targeting to membrane
Exact source: GO:0006613
